Organism: Mus musculus
Source: Gene Ontology annotations
Aspect: biological process
Evidence codes: IDA direct assay; IEA electronic annotation; IMP mutant phenotype

Genes annotated directly (23):
- Mnat1 (menage a trois 1): acts upstream of or within, IMP (results in development of heart) PMID:17276355
- Coro1c (coronin, actin binding protein 1C): acts upstream of or within, IMP (occurs in brain) PMID:29078390
- Anp32b (acidic nuclear phosphoprotein 32 family member B): acts upstream of or within, IMP (results in development of brain ventricular layer) PMID:21636789
- Mboat7 (membrane bound O-acyltransferase domain containing 7): acts upstream of or within, IMP (results in development of 3rd ventricle) PMID:21746835; IMP (results in development of lateral ventricle) PMID:21746835
- Kif27 (kinesin family member 27): acts upstream of or within, IMP (results in development of 3rd ventricle) PMID:21746835; IMP (results in development of lateral ventricle) PMID:21746835
- Odad2 (outer dynein arm docking complex subunit 2): acts upstream of or within, IMP (occurs in brain ventricle) PMID:23849778
- Nme5 (NME/NM23 family member 5): acts upstream of or within, IMP (results in development of 3rd ventricle) PMID:21746835; IMP (results in development of lateral ventricle) PMID:21746835
- Bbs4 (Bardet-Biedl syndrome 4): acts upstream of or within, IMP (occurs in brain) PMID:24695551
- Dpcd (deleted in primary ciliary dyskinesia): acts upstream of or within, IMP (results in development of 3rd ventricle) PMID:21746835; IMP (results in development of lateral ventricle) PMID:21746835
- Rapgef2 (Rap guanine nucleotide exchange factor (GEF) 2): involved in, IMP PMID:17826737
- Sema6d (sema domain, transmembrane domain (TM), and cytoplasmic domain, (semaphorin) 6D): acts upstream of or within, IDA PMID:14977921
- Ttn (titin): acts upstream of or within, IMP PMID:17360664
- Bbs1 (Bardet-Biedl syndrome 1): acts upstream of or within, IMP (occurs in brain) PMID:23160237
- Slc7a11 (solute carrier family 7 (cationic amino acid transporter, y+ system), member 11): acts upstream of or within, IMP PMID:17035536
- Ccdc134 (coiled-coil domain containing 134): acts upstream of or within, IMP (occurs in future brain) PMID:29115376
- Wdr89 (WD repeat domain 89): acts upstream of or within, IMP (occurs in brain) PMID:29078390
- Ak8 (adenylate kinase 8): acts upstream of or within, IMP (results in development of lateral ventricle) PMID:21746835
- Cenpf (centromere protein F): involved in, IEA
- Ulk4 (unc-51-like kinase 4): acts upstream of or within, IMP (results in development of 3rd ventricle) PMID:21746835; IMP (results in development of lateral ventricle) PMID:21746835
- Hydin (HYDIN, axonemal central pair apparatus protein): acts upstream of or within, IMP (results in development of brain ependyma) PMID:18250199; IMP (results in development of brain ventricle) PMID:4732188
- Ttc21b (tetratricopeptide repeat domain 21B): acts upstream of or within, IMP (occurs in brain ventricle) PMID:19732765
- Mecp2 (methyl CpG binding protein 2): acts upstream of or within, IMP PMID:18571096
- Celsr2 (cadherin, EGF LAG seven-pass G-type receptor 2): acts upstream of or within, IMP (results in development of 3rd ventricle) PMID:21746835; IMP (results in development of lateral ventricle) PMID:21746835

Further genes annotated to more specific terms (14):
Numb Uchl5 Pax5 Tsku Nfix Grcc10 Myh10 Kdm2b Numbl Dbi Atp1b2 Dnah5 Rpgrip1l Aqp1

GO term: ventricular system development
The process whose specific outcome is the progression of the brain ventricular system over time, from its formation to the mature structure. The brain ventricular system consists of four communicating cavities within the brain that are continuous with the central canal of the spinal cord. These cavities include two lateral ventricles, the third ventricle and the fourth ventricle. Cerebrospinal fluid fills the ventricles and is produced by the choroid plexus.
Identifier: GO:0021591
Parent terms: is a system development; is a animal gross anatomical part developmental process; part of brain development
Child terms with annotated genes: fourth ventricle development (2); lateral ventricle development (14); third ventricle development (5)
